Organism: Sus scrofa
Source: Gene Ontology annotations
Aspect: biological process
Evidence codes: IEA electronic annotation

Genes annotated directly (1):
- GATA4 (GATA binding protein 4): involved in, IEA

Further genes annotated to more specific terms (1):
ABI3BP

GO term: negative regulation of connective tissue replacement
Any process that stops, prevents or reduces the frequency, rate or extent of connective tissue replacement.
Identifier: GO:1905204
Synonyms: down regulation of connective tissue replacement; down-regulation of connective tissue replacement; downregulation of connective tissue replacement
Parent terms: is a negative regulation of tissue remodeling; is a regulation of connective tissue replacement
Regulates: negatively regulates connective tissue replacement
Child terms with annotated genes: negative regulation of connective tissue replacement involved in inflammatory response wound healing (1)
